GABA metabolism aka GHB
Homo sapiens, Harmonizome dataset WikiPathways Pathways 2024

Link: https://www.wikipathways.org/pathways/WP4157.html
Set type: pathway
Association: protein-pathway associations from curated pathways
Measurement: association by literature curation

Genes (11):
ABAT, ADHFE1, AKR7A2, ALDH5A1, DPEP1, GAD1, GAD2, GLS, GLS2, MAOB, PON3
